Organism: Gallus gallus
Source: Gene Ontology annotations
Aspect: biological process
Evidence codes: IBA biological aspect of ancestor; IEA electronic annotation

Genes annotated directly (2):
- SCARF1 (scavenger receptor class F member 1): involved in, IBA; IEA
- ADGRB3 (adhesion G protein-coupled receptor B3): involved in, IBA

Genes annotated directly: involved in, IEA (4):
- EPHA8 (EPH receptor A8)
- A0A8V0ZRK3
- C1QA (complement C1q A chain)
- ANKS1A (ankyrin repeat and sterile alpha motif domain containing 1A)

GO term: neuron remodeling
The developmentally regulated remodeling of neuronal projections such as pruning to eliminate the extra dendrites and axons projections set up in early stages of nervous system development.
Identifier: GO:0016322
Synonyms: neuron remodelling; neuronal remodeling
Parent terms: is a neuron maturation
